replisome
Aspergillus nidulans FGSC A4, Gene Ontology annotations

A multi-component enzymatic machine at the replication fork which mediates DNA replication. Includes DNA primase, one or more DNA polymerases, DNA helicases, and other proteins.

Identifier: GO:0030894
Parent terms: is a protein-DNA complex; part of replication fork
Child terms with annotated genes: nuclear replisome (11)
Aspect: cellular component
Evidence codes: IEA electronic annotation

Genes annotated directly (1):
- npl4 (nuclear protein localization protein 4): part of, IEA

Further genes annotated to more specific terms (11):
- ANIA_00260 (DNA primase subunit PRI2)
- ANIA_00582 (putative replication factor-a protein)
- ANIA_02446 (putative DNA polymerase delta subunit 4)
- ANIA_03033 (DNA primase subunit PRI1)
- ANIA_06827 (putative ssDNA binding protein Ssb3)
- ANIA_07308 (uncharacterized protein)
- ANIA_07325 (DNA-directed DNA polymerase delta POL3)
- ANIA_07423 (replication factor A subunit protein RFA1)
- ANIA_10470 (DNA-directed DNA polymerase delta subunit POL31)
- ANIA_10755 (DNA-directed DNA polymerase alpha catalytic subunit POL1)
- ANIA_10855 (DNA-directed DNA polymerase alpha subunit POL12)
